Organism: Rattus norvegicus
Source: miEAA, GO Annotations mature

microRNAs (1):
rno-miR-200a-3p

microRNA set: cellular response to amyloid-beta (GO:1904646)
